mitochondrial respiratory chain complex I biogenesis (GO:0097031)
Caenorhabditis elegans, WormEnrichr library Coexpression Predicted GO Biological Process 2018

Set type: genes predicted for the term from their co-expression with genes already linked to it

Genes (198):
mrps-12, mrpl-1, lon-8, F09E5.3, ife-1, ndus-8, F53E10.6, mrps-21, timm-23, clpp-1, ubc-14, eif-3.F, cex-2, lpd-8, nuo-4, ZK1127.4, mrps-24, let-754, cuc-1, tmed-4, hrg-4, sec-61.G, tin-9.1, Y47D3A.21, rpl-35,
gtf-2A2, etfa-1, Y82E9BR.3, gsto-1, mtss-1, mrps-2, eif-3.K, C11D2.7, C25G4.2, popl-7, exos-7, timm-17B.1, F45G2.9, C32E8.9, haao-1, tmem-208, asg-2, rps-16, mrpl-41, ife-2, nobh-1, djr-1.1, nol-16, bckd-1B, C47G2.3,
rpl-26, mrpl-55, lsm-6, mrpl-24, mrpl-39, cpr-8, fecl-1, C34C12.8, mrpl-11, tin-13, mrps-7, cri-3, nspg-6, manf-1, nduv-2, mrpl-16, Y116A8C.30, cps-6, npp-20, dhod-1, coq-5, spcs-1, C45E5.1, got-1.2, F07A11.5,
coq-3, aqp-1, emg-1, nduf-9, vha-17, rps-23, cyn-3, vha-1, der-2, cox-6A, tin-10, spcs-3, hmgs-1, rab-19, natb-1, prdx-6, lon-3, F37F2.2, F58F12.1, C14B9.10, rpl-34, F45G2.8, dnj-21, cpz-2, mrps-17,
sod-2, dph-3, ndua-7, rpl-22, W09C5.1, psme-3, daf-31, Y39B6A.3, har-1, ndab-1, cox-17, romo-1, znf-622, ZK1127.5, pfd-1, nduf-7, R10E4.9, ptps-1, coa-6, mrps-18B, tomm-20, cox-15, ndub-3, Y39B6A.34, arl-1,
C43E11.9, gas-1, taf-13, mrpl-20, ciao-1, T02G5.7, mrps-18A, rpl-14, lias-1, mai-2, mlc-2, ech-5, asg-1, znf-593, cyc-2.1, mrps-11, atp-5, T02H6.11, iscu-1, mrpl-23, clk-1, upb-1, rps-15, mev-1, sdhd-1,
slc-36.2, ech-7, mrps-6, ZK512.4, mrpl-2, mrps-15, mrpl-13, nubp-1, mrpl-47, psmd-9, swt-7, nduf-6, R102.4, dlc-2, K12H4.3, mppa-1, vha-4, rpl-29, ndx-4, eif-2beta, mrpl-51, rps-9, rplp-1, mrpl-10, rps-19,
rsl-24D1, T27E9.2, immp-1, dpm-1, cox-7C, pfn-3, mrpl-58, ndab-2, B0250.5, R07E4.3, gta-1, phb-2, ddp-1, ubh-3, rpl-10L, pfd-5, sel-9, Y22D7AL.10, aps-1, sec-61.B, tomm-7, dad-1, trx-4
